microRNA set: CUCUUUU
Species: Rattus norvegicus
Database: miEAA, miRBase Seed family mature

microRNAs (1):
rno-miR-130a-5p
